IRX2 (iroquois homeobox 2)
Homo sapiens, ChEA3 tissue library, heart

Content: genes co-expressed with the factor in samples of this tissue

Co-expressed genes (300):
C1QTNF4, NKX2-6, TRPC3, IRX2-DT, IRX1, NKX2-5, FAM201B, GJA3, OBSL1, IRX4, ZSCAN1, PCDHB8, KCNH7, TBX2, MMP15, SMAD6, ADGRB2, HCN4, ADGRG7, RP11-1348G14.6, NEURL2, SORCS1, RTN4RL1, FBN2, KIF26A,
RADIL, WFIKKN1, GRIA4, EPHB3, WNT2, PCDHAC1, CACNA1D, BMP2, LRRN4, ANKRD63, CNTN5, RIMS3, KLHL14, SHROOM2, CENPVL3, VCAM1, CPS1, FGF16, DOK4, TBX10, PRRT4, DACT1, ARTN, USH1G, BAMBI,
KIF26B, WDR86, LBH, NRXN1, JPH3, MIR1915HG, ATP1A1, ID4, SLIT1, IRF2BPL, MAGEF1, GATA5, SPATA25, CACNG6, SPSB4, NTN3, COL18A1, SREBF2, EXTL3, ERBB2, ASTN1, RP1-161N10.1, EPHA8, ALK, DHRS13,
IL25, KIAA0319, EGFEM1P, IL17D, TLE6, PLPPR3, ARHGAP45, CCDC60, MEIS2, PSAPL1, VWDE, WNT11, OTOGL, SLC34A3, ZNRF3, ANKRD16, MAGED2, COL22A1, SORCS3, RP11-262H14.5, SRCIN1, PNMA8B, TNNI1, KNDC1, RP11-290H9.2,
RP11-561C5.4, BNIP3, PTH2, ADRA2B, SMTNL2, FBXO46, GNRHR2P1, MCRIP2P1, LTBP1, GAL3ST3, RXRG, BMP7, AKAP8L, DKKL1, TAFA4, PGAM1, PTH1R, PPFIA2, ATP6V1G1P4, RSPH14, MSX2, ZNF837, BBLN, ICAM4, TSPAN15,
CREM, MAN1C1, PBX4, TSTD1, KCNN1, RP11-544M22.13, PAQR6, IGFALS, ZNF503, ZNF775, RP11-120I21.3, RPSAP33, ESPNP, ERC2, BRAT1, IGSF3, AP000344.4, DEAF1, COL13A1, RPS27P25, PFKP, ZNF74, RHPN1, FAM171A2, SH3GL3,
CORO7-PAM16, KRT17P8, SCRIB, ABCA7, NT5C3B, C9orf50, RP11-629F19.1, PCSK4, PIGQ, TMEM161A, AMH, PGAM1P10, KMT5C, PAGR1, ZCCHC12, ARHGAP39, PDK3, RCSD1, TMEM132A, OGDHL, EGLN1P1, PCDHA6, ACP3, PLD3, DDI1,
UNC5CL, DOC2GP, ID3, YBX2, PNMA8A, FRAT1, PEMT, CITED2, TPI1, GATA4, SEPTIN12, ENTREP1, ZNF219, COL11A2, FGFBP3, DHX30, SC5D, AL034550.1, PRDM16, SLC16A8, UNC5B, LRFN1, HDAC5, PCDHA11, MYCN,
XPO4, GPC2, IFT140, FAAP100, SLC26A11, RGS14, FANCE, BEX2, KCTD12, CBARP, MDK, CCDC102A, NISCH, SOX12, WNT5B, LYZL4, SDK2, SHD, DERL3, CYFIP2, SMIM45, EHMT2, CLCNKB, BIK, GTPBP3,
EPPK1, NKPD1, UNCX, KRT8P4, PPP1R26, SMARCA4, NT5C, NOG, REPIN1, FZD9, CROCCP4, PFAS, ALDH4A1, C16orf96, SAMD11, LINGO3, MEGF8, DNAAF2, CACNA1G, THA1P, C1orf159, XKRX, CHDH, BEX3, TBX3,
USP22, VSTM2L, TGIF2, LRRC75B, MEGF10, CTB-60B18.23, INTS1, SYNGR3, NR2F6, NUP210, PCDHB12, CCDC8, PDK1, SH3GLB2, RBM38, APBB1, PRMT6, PCDHGB6, PTPRD, H1-10, CORO7, ARHGEF4, AKAP17A, CDH3, NAT14,
PPP1R14BP5, BEX4, CENPVL1, RP11-141O19.1, ADCK5, OR52D1, ZNRF2, COL4A5, ANGPT1, TEDC2, STX16-NPEPL1, RBPMS2P1, CLCNKA, WDR18, ADAT3, LRRC24, RPS26P6, SLC7A5P2, REM2, SNX32, PRSS50, LSM4, RAVER1, KLHDC3, KCNQ5
